Organism: Homo sapiens
Source: Gene Ontology annotations
Aspect: biological process
Evidence codes: IDA direct assay; IEA electronic annotation; IMP mutant phenotype

Genes annotated directly (5):
- BMPR1A (bone morphogenetic protein receptor type 1A): involved in, IDA PMID:12368913; IEA
- AMH (anti-Mullerian hormone): involved in, IDA PMID:20861221
- SMAD1 (SMAD family member 1): involved in, IDA PMID:24312319
- SMAD5 (SMAD family member 5): involved in, IDA PMID:24312319
- AMHR2: involved in, IDA PMID:10854429; IMP PMID:7493017

GO term: anti-Mullerian hormone receptor signaling pathway
The series of molecular signals initiated by the binding of anti-Mullerian hormone to its receptor on the surface of a target cell, and ending with the regulation of a downstream cellular process, e.g. transcription. Upon ligand binding, the receptor  forms a complex consisting of two type II and two type I transmembrane serine/threonine kinases. Type II receptors phosphorylate and activate type I receptors which autophosphorylate, then bind and activate SMAD transcriptional regulators.
Identifier: GO:1990262
Synonyms: anti-Mullerian hormone signaling pathway
Parent terms: is a cell surface receptor protein serine/threonine kinase signaling pathway
